# chemokine (C-C motif) ligand 12 binding

Organism: Macaca mulatta
Source: Gene Ontology annotations
Aspect: molecular function
Evidence codes: IEA electronic annotation

Binding to chemokine (C-C motif) ligand 12.

Genes annotated directly (1):
- CCR2 (C-C motif chemokine receptor 2): enables, IEA

Identifier: GO:0035716
Synonyms: CCL12 binding
Parent terms: is a C-C chemokine binding
